# Atg8-family ligase activity

Organism: Homo sapiens
Source: Gene Ontology annotations
Aspect: molecular function
Evidence codes: IBA biological aspect of ancestor; IDA direct assay; IEA electronic annotation; ISS sequence or structural similarity

Catalysis of the covalent attachment of the ubiquitin-like protein Atg8 family modifier to phosphatidylethanolamine or phosphatidylserine on a membrane.

Genes annotated directly (3):
- ATG5 (autophagy related 5): enables, IDA (part of autophagosome assembly; directly positively regulates phosphatidylethanolamine binding) PMID:23202584; IDA (part of autophagosome assembly) PMID:23202584
- ATG3 (autophagy related 3): enables, ISS; IEA
- ATG12 (autophagy related 12): contributes to, IBA

Complexes and other annotated entities (1):
- ATG5-ATG12 complex: enables, IDA PMID:23202584

Identifier: GO:0019776
Synonyms: APG8 ligase activity; Atg8-like ligase activity
Parent terms: is a ubiquitin-like protein ligase activity
